Gene set: GOBP_POSITIVE_REGULATION_OF_SYNAPTIC_TRANSMISSION_CHOLINERGIC
Species: Homo sapiens
Database: MSigDB 2026.2.Hs, GO biological process
Description: positive regulation of synaptic transmission, cholinergic
Exact source: GO:0032224

Members (7):
ADORA2A, APP, NALCN, SLC18A3, TAC1, TACR1, TACR2
